GO term: cell adhesion molecule binding
Species: Mus musculus
Database: Gene Ontology annotations
Description: Binding to a cell adhesion molecule.
Identifier: GO:0050839
Synonyms: CAM binding
Parent terms: is a protein binding
Child terms with annotated genes: integrin binding (148); cadherin binding (71); cell adhesion mediator activity (89)
Aspect: molecular function
Evidence codes: IBA biological aspect of ancestor; IEA electronic annotation; IPI physical interaction; ISO sequence orthology; ISS sequence or structural similarity

Genes annotated directly (23):
- Sell (selectin, lymphocyte): enables, IPI with Glycam1 (has input Glycam1) PMID:14597732
- Nlgn2 (neuroligin 2): enables, IPI with Nrxn1 PMID:21424692
- Cd226 (CD226 antigen): enables, IBA; IEA; ISO
- Ptpn6 (protein tyrosine phosphatase, non-receptor type 6): enables, IPI with UniProtKB:P16573 PMID:19948503
- Cdhr5 (cadherin-related family member 5): enables, ISS; IBA; ISO
- Glycam1 (glycosylation dependent cell adhesion molecule 1): enables, IPI with Sell (has input Sell) PMID:14597732
- Ezr (ezrin): enables, ISS; IBA; IEA; ISO
- Afdn (afadin, adherens junction formation factor): enables, IPI with Nectin2 PMID:10225955
- Ptprd (protein tyrosine phosphatase receptor type D): enables, IPI with Lrrc4b PMID:21940441
- Slc14a2 (solute carrier family 14 (urea transporter), member 2): enables, ISO PMID:23620790
- Nrxn1 (neurexin I): enables, IPI with UniProtKB:D4A7P2 PMID:21424692; IPI with Nlgn2 PMID:21424692; IPI with Nlgn1 PMID:12796785; IPI with Nlgn1 PMID:19098102; 2 more
- Jaml (junction adhesion molecule like): enables, IBA; ISO
- Cdhr2 (cadherin-related family member 2): enables, ISS; IBA; IEA; ISO
- Nrxn2 (neurexin II): enables, IPI with UniProtKB:D4A7P2 PMID:21424692; IPI with Nlgn2 PMID:21424692; IEA
- Msn (moesin): enables, IBA; IEA; ISO
- Nectin2 (nectin cell adhesion molecule 2): enables, IPI with Afdn PMID:10225955; IEA; ISO
- Itga5 (integrin alpha 5 (fibronectin receptor alpha)): enables, ISO; IEA
- Adam8 (a disintegrin and metallopeptidase domain 8): enables, IPI with Kit PMID:12135759; IPI with Il1r1 PMID:12135759; IPI with Tnfrsf1a PMID:20826683; IBA
- Itgb2 (integrin beta 2): contributes to, ISO | enables, ISO
- Ptpn11 (protein tyrosine phosphatase, non-receptor type 11): enables, IPI with UniProtKB:P16573 PMID:19948503; IBA; ISO; IEA
- Fga (fibrinogen alpha chain): contributes to, ISO
- Fgb (fibrinogen beta chain): contributes to, IEA; ISO
- Cxadr (coxsackie virus and adenovirus receptor): enables, ISS; IBA; ISO

Genes annotated directly: enables, IEA; ISO (13):
Cpe, Dsg2, Itgal, Itgb1, Itgb3, Itgb7, Jup, Lrrc4c, Nectin1, Nectin3, Ntng1, Pkp3, Ptprf

Genes annotated directly: enables, ISO (21):
Grin2a, Pvr, Fgg, Cd1d1, Src, Fgfr1, Vcam1, Sdcbp, Cadm1, Itgb2l, Nlgn1, Anp32a, Pirb, Cldn7, Cdh1, Grin2b, Itga7, Shtn1, Caml, Ctnnd1, Itga4

Genes annotated directly: enables, IBA (38):
- Pcdha4 (protocadherin alpha 4)
- Tjp2 (tight junction protein 2)
- Cdhr3 (cadherin-related family member 3)
- Cdhr1 (cadherin-related family member 1)
- Pcdh12 (protocadherin 12)
- Pcdhb14 (protocadherin beta 14)
- Pcdhb11 (protocadherin beta 11)
- Nphs1 (nephrosis 1, nephrin)
- Kirrel1 (kirre like nephrin family adhesion molecule 1)
- Pcdh17 (protocadherin 17)
- Pcdhga4 (protocadherin gamma subfamily A, 4)
- Postn (periostin, osteoblast specific factor)
- Pcdh20 (protocadherin 20)
- Pcdhb6 (protocadherin beta 6)
- Pcdhb8 (protocadherin beta 8)
- Pcdh15 (protocadherin 15)
- Pcdh10 (protocadherin 10)
- Vsig10l2 (V-set and immunoglobulin domain containing 10 like 2)
- Cdh16 (cadherin 16)
- Tjp3 (tight junction protein 3)
- Pcdha10 (protocadherin alpha 10)
- Pcdh11x (protocadherin 11 X-linked)
- Kirrel3 (kirre like nephrin family adhesion molecule 3)
- Rdx (radixin)
- Pcdha7 (protocadherin alpha 7)
- Pcdhb9 (protocadherin beta 9)
- Pcdhb18 (protocadherin beta 18)
- Pcdh9 (protocadherin 9)
- Tgfbi (transforming growth factor, beta induced)
- Tjp1 (tight junction protein 1)
- Pcdh8 (protocadherin 8)
- Cdhr4 (cadherin-related family member 4)
- Pcdha9 (protocadherin alpha 9)
- Cdhr17 (cadherin related family member 17)
- Kirrel2 (kirre like nephrin family adhesion molecule 2)
- Pcdh19 (protocadherin 19)
- Pcdhb10 (protocadherin beta 10)
- Pcdh18 (protocadherin 18)

Genes annotated directly: enables, ISS; ISO (4):
- Adgrl1 (adhesion G protein-coupled receptor L1)
- Nlgn3 (neuroligin 3)
- Nptn (neuroplastin)
- Tenm2 (teneurin transmembrane protein 2)

Further genes annotated to more specific terms (256):
Lyn, Nos2, Ptprm, Itgb1bp1, Cd47, Fbln1, Tspan4, Cd40lg, Tbc1d2, Clstn2, Cdh17, Itgad, Ptprh, Akap5, Itgav, Bcam, Cd81, Plxnb3, Cdh24, Lrp12, Nrcam, Cdh2, Actn1, Npnt, Cdh22,
Fgf1, Comp, Cldn6, Ccn6, Frmd5, Nos3, Cdh18, Col16a1, Cd209b, Egfr, Psen1, Cd200r1, Tnr, Lgals8, Cd209a, Igf1, Trpc4, Neo1, Adam15, Epcam, Myh9, Cldn9, Rtn4, Adam9, Ccn1,
S1pr3, Gpnmb, Ptk2, Ccn4, Cdh13, Lamb2, Cttn, Itga3, Dmd, Cd46, Fn1, Igsf9, Casr, Angptl3, Nlgn4l, Mip, Gldn, Dst, Tln2, Prom1, Jam3, Bmpr2, Fermt1, Cd200l1, Cldn3,
Itga11, Cdh20, Cdh19, Obscn, Tnn, Cntn6, Itgb8, P4hb, Tnc, Plaur, Fxyd5, Dab2, Cd2ap, Ptprt, Mmrn1, Ilk, Ninj1, Emb, Numb, Itgam, App, Esam, Fermt2, Cdh12, Plpp3,
Dscam, Fgf2, Prkca, Adam17, Itga2b, Spp1, Acvr1, Cldn19, P2rx4, Fap, Pxn, Cnga3, Cdh6, Cd200l2, Adam18, Col4a3, Dag1, Ank3, Icam2, Ptprb, Adam26a, Pkp4, S1pr2, Cdh10, Itgb6,
Lypd10, Ppia, Madcam1, Timp2, Cd151, Tcam1, Fermt3, Nrg1, Vtn, Sema7a, Lilrb4a, Ibsp, Icam4, Itgbl1, Cdh15, Itga6, Kdr, L1cam, Pdia4, Rpsa, Cd200, Ppp1ca, Ctnna1, Mmp24, Vwf,
Gfra1, Cd209c, Fbn1, Icam5, Bsg, Igf2, Jam2, Cdh3, Selp, Cd9, Cx3cl1, Ptn, Ndrg1, Ctnnal1, Gsk3b, Slc6a4, Ptprj, Cdh26, Cdh9, Nfasc, Ptpro, Izumo1, Cdh23, Cdh5, Ccn2,
Itgb4, Prtg, Nisch, Pkp1, Itgb5, Adam24, Emilin1, Cdk5r1, Ctnnb1, Utrn, Arvcf, Cdh4, Col3a1, Cntn5, Ctnnd2, Tmigd1, Ccn3, Mypn, Itgb1bp2, Lypd11, Ctnna3, Lrrc4, Calr, Cd209e, Myot,
Hmcn1, Itga9, Isg15, Nf2, Clstn1, Tln1, Thbs4, Cdhr18, Mmp14, Mfge8, Adgrl3, Cib2, Cdh11, Cdh8, Dscaml1, Dchs1, Cd209d, Emp2, Itgax, Adam25, Nexn, Lcp1, Pkp2, Cxcl12, Itga2,
Fbln5, Svep1, Ninj2, Tspan8, Cntn1, Olfm4, Itga10, Lamb1, Nectin4, Ptpn2, Thy1, Lama5, Clstn3, Itga1, F11r, Cdh7, Thbs1, Anxa7, Ctnna2, Esm1, Hmgb1, Icam1, Cd177, Ptprz1, Sirpa,
Ccn5, Lrrc4b, Cntn2, Il1b, Gfap, Syk
